# embryonic primordium of adult hindgut precursor

Organism: Drosophila melanogaster
Source: Alliance of Genome Resources curated wild-type expression

Primordium of the late extended germ band embryo that will give rise to the embryonic precursor of the adult hindgut.

Genes expressed here (4):
- knrl (knirps-like): (embryonic stage 11, RNA in situ); (embryonic stage 12, RNA in situ)
- mir-10 (mir-10 stem loop): (embryonic stage 10, RNA in situ) PMID:22393361; (embryonic stage 11, RNA in situ) PMID:22393361; 1 more
- p38a (p38a MAP kinase): (embryonic stage 13, RNA in situ) PMID:9584193
- pdm2 (POU domain protein 2): (embryonic stage 10, RNA in situ) PMID:1680380

Identifier: FBbt:00005513
Synonyms: adult hindgut precursor primordium; adult hindgut primordium
Parent terms: is a embryonic imaginal tissue; is a primordium; is a posterior ectoderm derivative; part of late extended germ band embryo; part of dorsal closure embryo
